GO term: regulation of protein-containing complex assembly
Species: Sus scrofa
Database: Gene Ontology annotations
Description: Any process that modulates the frequency, rate or extent of protein complex assembly.
Identifier: GO:0043254
Parent terms: is a regulation of cellular component biogenesis; is a regulation of cellular component organization
Regulates: regulates protein-containing complex assembly
Child terms with annotated genes: regulation of synaptic vesicle priming (4); negative regulation of protein-containing complex assembly (82); positive regulation of protein-containing complex assembly (127); regulation of protein polymerization (124); regulation of protein oligomerization (7); regulation of integrin activation (11); regulation of SNARE complex assembly (4); regulation of RNA polymerase II transcription preinitiation complex assembly (3); regulation of podosome assembly (6); regulation of chaperone-mediated protein complex assembly (1); regulation of high-density lipoprotein particle assembly (2); regulation of kinetochore assembly (3); regulation of proteasome assembly (1); regulation of NLRP3 inflammasome complex assembly (33); regulation of formation of translation preinitiation complex (1); regulation of VCP-NPL4-UFD1 AAA ATPase complex assembly (1); regulation of Wnt-Frizzled-LRP5/6 complex assembly (1); regulation of shelterin complex assembly (1); regulation of beta-catenin-TCF complex assembly (2); regulation of telomerase catalytic core complex assembly (2); regulation of clathrin coat assembly (2); regulation of eukaryotic translation initiation factor 4F complex assembly (1)
Aspect: biological process
Evidence codes: IEA electronic annotation

Genes annotated directly: involved in, IEA (11):
- DAB2IP (DAB2 interacting protein)
- LATS1 (large tumor suppressor kinase 1)
- HJURP (Holliday junction recognition protein)
- TRAF2 (TNF receptor associated factor 2)
- APOE (apolipoprotein E)
- HCFC1 (host cell factor C1)
- PTPN11 (protein tyrosine phosphatase non-receptor type 11)
- PINK1 (PTEN induced kinase 1)
- ANKRA2 (ankyrin repeat family A member 2)
- IKBKE (inhibitor of nuclear factor kappa B kinase subunit epsilon)
- INSM1 (INSM transcriptional repressor 1)

Further genes annotated to more specific terms (246):
A0A287AXW5, ABCA1, ABCA3, ABHD17A, ABHD8, ABITRAM, ABL1, ADCY7, ADD1, ADD2, AKAP9, ALOX15, AMBRA1, ANKRD27, ANKRD53, ARF6, ARFGEF1, ARHGAP18, ARHGAP28, ARPC5, ARPC5L, ATM, ATR, AVIL, BAG4,
BAIAP2L1, BAIAP2L2, BAX, BBC3, BCL2L11, BRCC3, BRK1, BTK, C1H15orf62, CAMSAP2, CAPG, CAPZA1, CAPZA2, CAPZA3, CAPZB, CARMIL1, CASR, CCL11, CCL26, CDC42, CDC42EP1, CDC42EP2, CDC42EP3, CDC42EP4, CDC42EP5,
CDH17, CDK5RAP2, CKAP5, CLEC7A, CLIP1, CLIP3, CLU, COTL1, CRACD, CSF2, CSF3, CTNNBIP1, CTTN, CYFIP1, CYFIP2, CYRIA, CYRIB, DACT1, DBNL, DCTN1, DDX3X, DHX33, DKK1, DRG1, EIF4G1,
EML2, EP300, EPS8, ESAM, EVL, F1S1P4, FARP2, FBLIM1, FBXL2, FCHSD1, FCHSD2, FER, FERMT1, FERMT2, FES, FLII, FNIP1, FNIP2, FRMD4B, GAK, GBA2, GBP5, GIT1, GNL3L, GSN,
HAX1, HCK, HCLS1, HDAC6, HIP1R, HMGB1, HRK, HSF1, HSPA1A, HSPA1B, HSPA5, HSPA8, ICE1, IFT54, IL5, INPP5J, ISG15, JAM3, JMJD6, KANK1, KANK2, KANK3, KANK4, KCNK13, KCNK6,
KIF21A, KIF9, LATS2, LCAT, LMOD1, LMOD2, LOC102159063, LRRK2, MAPRE3, MARCHF5, MARK4, MAVS, MECP2, MMP1, MMP3, MPP7, MTPN, MYD88, NAPA, NAPB, NCK1, NCK2, NCKAP1, NEK7, NLRC3,
NME7, NOP53, NUMA1, OGT, OPRD1, OR6A2, P2RX7, PAK3, PFN1, PFN2, PIEZO1, PLEKHG2, PPP2CA, PRKCE, PRRT2, PTGER4, PTK2B, PTPN22, RACK1, RAF1, RASA1, RASIP1, RHOA, RIOK3, RNF4,
RPL13A, RSL1D1, SCIN, SELP, SENP6, SH3GLB1, SKA1, SKAP1, SLAIN1, SLAIN2, SLF1, SLF2, SLIT2, SNCA, SNX9, SOST, SOX9, SPIDR, SPTB, SPTBN1, SPTBN2, SRC, SSH1, SSH2, SSH3,
STMN2, STUB1, SUB1, SVIL, SVIP, SYK, SYNGR3, SYP, TAL1, TBCD, TERF1, TFIP11, TFRC, TGFB1, TIRAP, TLR4, TLR6, TLR9, TMC8, TMOD1, TMOD2, TMOD3, TMOD4, TNF, TPPP,
TPPP2, TPPP3, TRABD2B, TRAPPC12, TREM2, TRIM65, TTBK1, TUBB4A, TWF1, TWF2, UBLCP1, ULK1, USP50, VASP, VCP, VEGFA, VIL1, VILL, ZDHHC1, ZDHHC5, ZNFX1
